Gene list: hormoneinduced
Species: Homo sapiens
Database: Harmonizome dataset GeneRIF Biological Term Annotations
Set type: biological term
Association: gene-biological term associations from literature-supported statements describing functions of genes
Measurement: association by literature curation

Genes (21):
AGR2 AGR3 ALOX12 ALOX15 AREG E2F1 EGFR EPHA1 GH1 IGF1 IL6 KCNH2 KMT2C KMT2D POU5F1 RUNX2 STAT3 TNFSF11 TRHR USP26 WWOX
